Chemical and drug induced liver injury
Homo sapiens, miEAA, MNDR precursor

microRNAs (3):
- hsa-mir-122
- hsa-let-7b
- hsa-mir-192
